A-216545
Homo sapiens, Probes & Drugs

Targets (9):
- ADRA2B (adrenoceptor alpha 2B): biochemical pActivity 5.33
- ADRA2C (adrenoceptor alpha 2C): biochemical pActivity 5.24
- DRD4 (dopamine receptor D4): biochemical pActivity 8.26
- EDNRA (endothelin receptor type A): biochemical pActivity 4.89
- HTR1A (5-hydroxytryptamine receptor 1A): biochemical pActivity 6.72
- HTR2B (5-hydroxytryptamine receptor 2B): biochemical pActivity 5.19
- OPRK1 (opioid receptor kappa 1): biochemical pActivity 5.55
- OPRM1 (opioid receptor mu 1): biochemical pActivity 5.56
- SIGMAR1 (sigma receptor chaperone 1): biochemical pActivity 6.54
